# MINOCYCLINE HYDROCHLORIDE

Organism: Homo sapiens
Source: DSigDB
Evidence: PubChem bioassay activity

Targets (4):
- ABCB1 (ATP binding cassette subfamily B member 1)
- AHR (aryl hydrocarbon receptor): AhR Potency (uM) 5.24314 uM; Potency 7.6959 uM
- AR (androgen receptor): Ratio Potency (uM) 10.5495 uM; Potency 15.4845 uM; Potency 29.8493 uM
- TDP1 (tyrosyl-DNA phosphodiesterase 1): Potency 6.5131 uM; Potency 14.9631 uM; Potency 21.136 uM
